Organism: Caenorhabditis elegans
Source: Gene Ontology annotations
Aspect: molecular function
Evidence codes: IBA biological aspect of ancestor; IEA electronic annotation

Genes annotated directly (3):
- gst-42: enables, IEA; IBA
- gst-43: enables, IEA; IBA
- Y53G8B.1: enables, IEA; IBA

GO term: maleylacetoacetate isomerase activity
Catalysis of the reaction: 4-maleylacetoacetate = 4-fumarylacetoacetate.
Identifier: GO:0016034
Parent terms: is a cis-trans isomerase activity
